lesion of sciatic nerve
Homo sapiens, Rat Genome Database disease ontology annotations

Identifier: DOID:12528
Synonyms: sciatic nerve lesion; sciatic nerve lesions
Parent terms: is a mononeuritis of lower limb
Child terms with annotated genes: sciatic neuropathy (143)
Evidence codes: ISO sequence orthology

Genes annotated directly (6):
- CA3 (carbonic anhydrase 3): treatment, ISO PMID:7969243
- SRC (SRC proto-oncogene, non-receptor tyrosine kinase): ISO PMID:12655602
- RGS4 (regulator of G protein signaling 4): ISO PMID:14550772
- BAG1 (BAG cochaperone 1): ISO PMID:23108487
- SOX2 (SRY-box transcription factor 2): ISO PMID:32029747
- RGS3 (regulator of G protein signaling 3): ISO PMID:14550772

Further genes annotated to more specific terms (143):
ABCC8 ABCC9 ADRB2 AGT AKAP12 AMIGO3 APOA1 APOE BDKRB1 BDKRB2 BDNF BLOC1S2 C3 CACNA1D CACNA1H CACNA1I CALCA CAPN1 CAPN2 CASP12 CASP3 CASP7 CASP8 CAT CAV1
CCL2 CCL5 CCR2 CDKN1B CERS2 CNR2 CRCP CREB1 CRH CRLF2 CX3CR1 CYP11A1 CYP17A1 DBN1 DNMT3A ELAVL4 FAS FGFR1 FTO FUBP1 GC GCH1 GDNF GFRA1 GFRA3
GPX3 GRIN1 GRIN2B GSK3B HGF HMGB1 HMOX1 HRH3 HSD3B1 HSD3B2 HSPA1A HSPA1B ICAM1 IL10 IL1B IL1RN IL6 IL6R JAK1 JAM3 JUN KARS1 KCNC4 KCNJ11 KCNJ8
LAMP2 LRP1 MAG MAP2 MC4R MIR182 MIR21 MIR221 MIR222 MIR381 MIR96 MMP9 MPZ MTOR MYH4 NEFH NEFL NEFM NF1 NFKBIA NGF NGFR NLGN2 NLGN3 NMNAT1
NOS1AP NRG1 NTS OPRL1 OPRM1 PCNA PCSK5 PDGFRA PDGFRB PLAT PLAU PMP22 PPARGC1A PTAFR PTN QARS1 RAN RANBP1 RANGAP1 RARA RARB RCHY1 REG3A RGMA RPSA
RUNX1 RXRA SCN10A SERPINE1 SERPINF1 SIGMAR1 SLC17A7 SLC17A8 SNW1 SOD1 TIMP3 TLR2 TLR4 TNF TNFRSF1A TNFRSF1B TRPV1 TSLP
